Organism: Mus musculus
Source: Alliance of Genome Resources disease annotations
Evidence codes: IEA electronic annotation

Associated genes (88):
- Bcl2 (B cell leukemia/lymphoma 2): implicated via orthology, IEA based on BCL2 (Hsa)
- Msh2 (mutS homolog 2): implicated via orthology, IEA based on MSH2 (Hsa)
- Sfn (stratifin): implicated via orthology, IEA based on SFN (Hsa)
- Skp2 (S-phase kinase-associated protein 2): marker via orthology, IEA based on SKP2 (Hsa)
- Trp53 (transformation related protein 53): marker via orthology, IEA based on TP53 (Hsa)
- Kiss1r (KISS1 receptor): marker via orthology, IEA based on KISS1R (Hsa)
- Cdk1 (cyclin dependent kinase 1): marker via orthology, IEA based on CDK1 (Hsa)
- Cdk4 (cyclin dependent kinase 4): marker via orthology, IEA based on CDK4 (Hsa)
- Xpo5 (exportin 5): marker via orthology, IEA based on XPO5 (Hsa)
- Cd82 (CD82 antigen): marker via orthology, IEA based on CD82 (Hsa)
- Kdr (kinase insert domain protein receptor): marker via orthology, IEA based on KDR (Hsa)
- Fgf2 (fibroblast growth factor 2): marker via orthology, IEA based on FGF2 (Hsa)
- Ogg1 (8-oxoguanine DNA-glycosylase 1): implicated via orthology, IEA based on OGG1 (Hsa)
- Kiss1 (KiSS-1 metastasis-suppressor): marker via orthology, IEA based on KISS1 (Hsa)
- Bsg (basigin): marker via orthology, IEA based on BSG (Hsa)
- Timp2 (tissue inhibitor of metalloproteinase 2): marker via orthology, IEA based on TIMP2 (Hsa)
- Rad50 (RAD50 double strand break repair protein): implicated via orthology, IEA based on RAD50 (Hsa)
- Phb1 (prohibitin 1): marker via orthology, IEA based on PHB1 (Hsa)
- Spink1 (serine peptidase inhibitor, Kazal type 1): marker via orthology, IEA based on SPINK1 (Hsa)
- Plau (plasminogen activator, urokinase): marker via orthology, IEA based on PLAU (Hsa)
- Gstt1 (glutathione S-transferase, theta 1): marker via orthology, IEA based on GSTT1 (Hsa)
- Trp63 (transformation related protein 63): implicated via orthology, IEA based on TP63 (Hsa)
- Ca9 (carbonic anhydrase 9): marker via orthology, IEA based on CA9 (Hsa)
- Tymp (thymidine phosphorylase): implicated via orthology, IEA based on TYMP (Hsa)
- Birc5 (baculoviral IAP repeat-containing 5): marker via orthology, IEA based on BIRC5 (Hsa)
- Nras (Nras proto-oncogene, GTPase): marker via orthology, IEA based on NRAS (Hsa)
- Fasl (Fas ligand): marker via orthology, IEA based on FASLG (Hsa)
- Apc (APC, WNT signaling pathway regulator): implicated via orthology, IEA based on APC (Hsa)
- Fgfr2 (fibroblast growth factor receptor 2): marker via orthology, IEA based on FGFR2 (Hsa)
- Fgfr3 (fibroblast growth factor receptor 3): implicated via orthology, IEA based on FGFR3 (Hsa)
- Cbx7 (chromobox 7): marker via orthology, IEA based on CBX7 (Hsa)
- Xrcc1 (X-ray repair complementing 1): implicated via orthology, IEA based on XRCC1 (Hsa)
- Nat3 (N-acetyltransferase 3): implicated via orthology, IEA based on NAT2 (Hsa)
- Bcl2l1 (BCL2-like 1): implicated via orthology, IEA based on BCL2L1 (Hsa)
- Apoa1 (apolipoprotein A-I): marker via orthology, IEA based on Apoa1 (Rno); IEA based on APOA1 (Hsa)
- Nat2 (N-acetyltransferase 2 (arylamine N-acetyltransferase)): implicated via orthology, IEA based on NAT2 (Hsa)
- Timp1 (tissue inhibitor of metalloproteinase 1): marker via orthology, IEA based on TIMP1 (Hsa)
- Igfbp3 (insulin-like growth factor binding protein 3): implicated via orthology, IEA based on IGFBP3 (Hsa)
- Cav1 (caveolin 1, caveolae protein): marker via orthology, IEA based on CAV1 (Hsa)
- Relb (Relb proto-oncogene, NFKB subunit): marker via orthology, IEA based on RELB (Hsa)
- Ctnnb1 (catenin beta 1): marker via orthology, IEA based on CTNNB1 (Hsa)
- Egfr (epidermal growth factor receptor): marker via orthology, IEA based on EGFR (Hsa)
- Tert (telomerase reverse transcriptase): marker via orthology, IEA based on TERT (Hsa)
- Areg (amphiregulin): marker via orthology, IEA based on AREG (Hsa)
- Gstm6 (glutathione S-transferase, mu 6): marker via orthology, IEA based on GSTM1 (Hsa) | implicated via orthology, IEA based on GSTM1 (Hsa)
- Cdkn2a (cyclin dependent kinase inhibitor 2A): implicated via orthology, IEA based on CDKN2A (Hsa)
- Angpt1 (angiopoietin 1): marker via orthology, IEA based on ANGPT1 (Hsa)
- Trp73 (transformation related protein 73): marker via orthology, IEA based on TP73 (Hsa)
- Smad4 (SMAD family member 4): marker via orthology, IEA based on SMAD4 (Hsa)
- Casp3 (caspase 3): marker via orthology, IEA based on CASP3 (Hsa)
- Mthfr (methylenetetrahydrofolate reductase): implicated via orthology, IEA based on MTHFR (Hsa)
- Nat1 (N-acetyl transferase 1): implicated via orthology, IEA based on NAT2 (Hsa)
- Gstm2 (glutathione S-transferase, mu 2): implicated via orthology, IEA based on GSTM1 (Hsa) | marker via orthology, IEA based on GSTM1 (Hsa)
- Angpt2 (angiopoietin 2): marker via orthology, IEA based on ANGPT2 (Hsa)
- Kras (Kras proto-oncogene, GTPase): marker via orthology, IEA based on KRAS (Hsa)
- Cdkn2b (cyclin dependent kinase inhibitor 2B): marker via orthology, IEA based on CDKN2B (Hsa) | implicated via orthology, IEA based on CDKN2A (Hsa)
- Cd9 (CD9 antigen): marker via orthology, IEA based on CD9 (Hsa)
- Ccnd1 (cyclin D1): marker via orthology, IEA based on CCND1 (Hsa), Ccnd1 (Rno)
- Mmp15 (matrix metallopeptidase 15): marker via orthology, IEA based on MMP15 (Hsa)
- Fas (Fas cell surface death receptor): marker via orthology, IEA based on FAS (Hsa)
- Gstm1 (glutathione S-transferase, mu 1): implicated via orthology, IEA based on GSTM1 (Hsa) | marker via orthology, IEA based on GSTM1 (Hsa)
- Ctsb (cathepsin B): marker via orthology, IEA based on CTSB (Hsa)
- Fgf1 (fibroblast growth factor 1): marker via orthology, IEA based on FGF1 (Hsa)
- Pak1 (p21 (RAC1) activated kinase 1): marker via orthology, IEA based on PAK1 (Hsa)
- Sox2 (SRY (sex determining region Y)-box 2): marker via orthology, IEA based on SOX2 (Hsa)
- Ccnd2 (cyclin D2): implicated via orthology, IEA based on CCND2 (Hsa), Ccnd2 (Rno)
- Cdkn1b (cyclin dependent kinase inhibitor 1B): marker via orthology, IEA based on CDKN1B (Hsa)
- Ctnna1 (catenin alpha 1): marker via orthology, IEA based on CTNNA1 (Hsa)
- Erbb2 (erb-b2 receptor tyrosine kinase 2): marker via orthology, IEA based on ERBB2 (Hsa)
- Hras (Hras proto-oncogene, GTPase): implicated via orthology, IEA based on HRAS (Hsa)
- Tfrc (transferrin receptor): marker via orthology, IEA based on TFRC (Hsa)
- Cd44 (CD44 antigen): implicated via orthology, IEA based on CD44 (Hsa)
- Erbb3 (erb-b2 receptor tyrosine kinase 3): marker via orthology, IEA based on ERBB3 (Hsa)
- Rel (Rel proto-oncogene, NFKB subunit): marker via orthology, IEA based on REL (Hsa)
- Brd4 (bromodomain containing 4): marker via orthology, IEA based on BRD4 (Hsa)
- Tff1 (trefoil factor 1): marker via orthology, IEA based on TFF1 (Hsa)
- Ptgs2 (prostaglandin-endoperoxide synthase 2): marker via orthology, IEA based on PTGS2 (Hsa)
- Erbb4 (erb-b2 receptor tyrosine kinase 4): marker via orthology, IEA based on ERBB4 (Hsa)
- Ptges (prostaglandin E synthase): marker via orthology, IEA based on PTGES (Hsa), Ptges (Rno)
- Daxx (Fas death domain-associated protein): marker via orthology, IEA based on DAXX (Hsa)
- Rassf1 (Ras association (RalGDS/AF-6) domain family member 1): implicated via orthology, IEA based on RASSF1 (Hsa)
- Gstm3 (glutathione S-transferase, mu 3): marker via orthology, IEA based on GSTM1 (Hsa) | implicated via orthology, IEA based on GSTM1 (Hsa)
- Mmp14 (matrix metallopeptidase 14 (membrane-inserted)): marker via orthology, IEA based on MMP14 (Hsa)
- Mmp2 (matrix metallopeptidase 2): marker via orthology, IEA based on MMP2 (Hsa)
- Pou5f1 (POU domain, class 5, transcription factor 1): marker via orthology, IEA based on POU5F1 (Hsa)
- Anxa1 (annexin A1): marker via orthology, IEA based on Anxa1 (Rno)
- Ctsh (cathepsin H): marker via orthology, IEA based on CTSH (Hsa)
- Pla2g4a (phospholipase A2, group IVA (cytosolic, calcium-dependent)): marker via orthology, IEA based on Pla2g4a (Rno)

Further genes annotated to more specific terms (4):
Ca2, Kdm6a, Sf3b1, Actl7a

Disease: transitional cell carcinoma
A carcinoma that derives from transitional epithelial cells.
Identifier: DOID:2671
Synonyms: TCC; transitional carcinoma; transitional cell carcinomas; transitional cell tumor; urothelial carcinoma; urothelial cell carcinoma
Parent terms: is a carcinoma; is a Urologic Neoplasms
Child terms with annotated genes: bladder urothelial carcinoma (5)
